# ?-MSH (human)

Organism: Homo sapiens
Source: Probes & Drugs

Targets (4):
- MC1R (melanocortin 1 receptor): cellular pActivity 9.05
- MC3R (melanocortin 3 receptor): cellular pActivity 7.97
- MC4R (melanocortin 4 receptor): biochemical pActivity 8.49; cellular pActivity 8.09
- MC5R (melanocortin 5 receptor): cellular pActivity 7.11
